Organism: Homo sapiens
Source: ScType database
Tissue: Brain

Expressed markers (6):
- MEGF11 (multiple EGF like domains 11)
- PDGFRA (platelet derived growth factor receptor alpha)
- LHFPL3 (LHFPL tetraspan subfamily member 3)
- PCDH15 (protocadherin related 15)
- CSPG4 (chondroitin sulfate proteoglycan 4)
- RNF5 (ring finger protein 5)

Cell type: Oligodendrocyte precursor cells, Brain
